# sim1b

Organism: Danio rerio
Source: FishEnrichr library GO Biological Process 2018
Set type: genes annotated to a Gene Ontology biological process

Genes (53):
tefa, nfe2l1b, tfcp2, arid4a, etv5a, foxb1b, nfkbiz, sbno2a, med14, med21, atxn7l3a, med10, mnat1, med20, med16, mtdhb, nfe2l1a, ets2, etv5b, egr2a, sall2, limd1a, foxq1a, med17, mafba,
LOC100538179, si:ch73-59f11, tcf7l2, klf7a, plag1, npas1, klf7b, med12, arid5b, sim1a, traf6, med18, batf, foxq1b, egr2b, nfe2l2a, tnni3k, snai1b, snai1a, si:ch73-138e16, hira, zgc:153115, osr1, si:dkey-28a3, arid5a,
nfe2l2b, foxb1a, eomesa
